NADPH dehydrogenase activity
Schizosaccharomyces pombe, Gene Ontology annotations

Catalysis of the reaction: NADPH + H+ + acceptor = NADP+ + reduced acceptor.

Identifier: GO:0003959
Parent terms: is a oxidoreductase activity, acting on NAD(P)H
Child terms with annotated genes: quinone reductase (NADPH) activity (1)
Aspect: molecular function
Evidence codes: IEA electronic annotation

Genes annotated directly (3):
- SPOM_SPBC23G7.10C (NADH-dependent flavin oxidoreductase): enables, IEA
- SPOM_SPAC5H10.04 (NADPH dehydrogenase): enables, IEA
- SPOM_SPAC5H10.10 (NADPH dehydrogenase): enables, IEA

Further genes annotated to more specific terms (1):
zta1
